Compounds and their targets, DGIdb
Organism: Homo sapiens

COMPOUND 8 [PMID: 19191557]: FDFT1 (inhibitor; GuideToPharmacology)
COMPOUND 14 [PMID: 19191557]: FDFT1 (inhibitor; GuideToPharmacology)
YM-75440: FDFT1 (inhibitor; GuideToPharmacology)
J-104123: FDFT1 (inhibitor; GuideToPharmacology)
SQ-109: FDFT1 (inhibitor; GuideToPharmacology)
J-104118: FDFT1 (inhibitor; GuideToPharmacology)
1-ALLYL-2-[3-(ISOPROPYLAMINO)PROPOXY]-9H-CARBAZOLE: FDFT1 (inhibitor; GuideToPharmacology)
COMPOUND 1C [BROWN ET AL., 1997]: FDFT1 (inhibitor; GuideToPharmacology)
RIBOPRINE: FDPS (DTC)
NERIDRONIC ACID: FDPS (TTD)
RISEDRONATE SODIUM ANHYDROUS: FDPS (inhibitor; ChEMBL)
IBANDRONATE SODIUM: FDPS (inhibitor; ChEMBL)
MINODRONIC ACID: FDPS (inhibitor; ChEMBL, GuideToPharmacology, TTD, TdgClinicalTrial); GGPS1 (inhibitor; GuideToPharmacology)
NE10790: FDPS (inhibitor; GuideToPharmacology)
COMPOUND 31 [PMID: 17963374]: FDPS (inhibitor; GuideToPharmacology)
GERANYL BIPHOSPHONATE: FDPS (inhibitor; GuideToPharmacology)
NE97220: FDPS (inhibitor; GuideToPharmacology)
NE58018: FDPS (inhibitor; GuideToPharmacology)
COMPOUND 2 [PMID: 18295483]: FDPS (inhibitor; GuideToPharmacology)
NE58043: FDPS (inhibitor; GuideToPharmacology)
DIPHOSPHORIC ACID: FDPS (inhibitor; GuideToPharmacology)
COMPOUND 5E [PMID: 17975902]: FDPS (inhibitor; GuideToPharmacology)
NE11808: FDPS (inhibitor; GuideToPharmacology)
NE58027: FDPS (inhibitor; GuideToPharmacology)
NE10575: FDPS (inhibitor; GuideToPharmacology)
NE58062: FDPS (inhibitor; GuideToPharmacology)
PIRIDRONIC ACID: FDPS (inhibitor; GuideToPharmacology)
INCADRONIC ACID: FDPS (inhibitor; GuideToPharmacology, TTD)
Terbutyline: FDXR (TTD)
Befunolol hci: FDXR (TTD)
CELIPROLOL HYDROCHLORIDE: FDXR (TTD)
AR08: FDXR (TTD)
DABELOTINE: FDXR (TTD)
OXILOFRINE: FDXR (TTD)
Ovine corticotropin-releasing hormone: FDXR (TTD)
METHYL AMINOLEVULINATE: FECH (TTD)
SJ000117911: FEN1 (DTC)
SJ000291458: FEN1 (DTC)
TCMDC-125561: FEN1 (DTC)
CLINAFLOXACIN: FEN1 (DTC); EHMT2 (DTC); RAD54L (DTC)
